InterPro Predicted Protein Domain Annotations
Organism: Homo sapiens
Source: Harmonizome
Protein domains predicted for gene products based on sequence similarity to known domain signatures

## CXC chemokine 9
Genes: CXCL9

## Adenomatous polyposis coli 2
Genes: APC2

## Protein of unknown function DUF1394
Genes: CYRIA, CYRIB

## Protein of unknown function DUF4589
Genes: INSYN1, PRR16

## GPN-loop GTPase
Genes: GPN1, GPN2, GPN3

## Hepsin, SRCR domain
Genes: HPN

## Apolipoprotein O
Genes: APOO, APOOL

## Sedolisin domain
Genes: TPP1

## Fascin-2
Genes: FSCN2

## Peripherin/rom-1
Genes: PRPH2, ROM1

## P2Y purinoceptor 4
Genes: P2RY4

## Protein of unknown function DUF938
Genes: METTL26

## NEDD4/BSD2
Genes: NDFIP1, NDFIP2

## Intra-flagellar transport protein 57
Genes: IFT57

## Protein of unknown function DUF4543
Genes: C17orf67

## Profilin-4, vertebrate
Genes: PFN4

## Protein of unknown function DUF602
Genes: RTF2

## Neurofilament medium polypeptide
Genes: NEFM

## Leucine carboxyl methyltransferase
Genes: LCMT1, LCMT2

## Leukotriene B4 receptor
Genes: LTB4R, LTB4R2

## XPG/Rad2 endonuclease, eukaryotes
Genes: ERCC5

## FANCI helical domain 1
Genes: FANCI

## DEZ orphan receptor
Genes: CMKLR1

## Zona-pellucida-binding
Genes: ZPBP, ZPBP2

## Domain of unknown function DUF3548
Genes: TBC1D15, TBC1D17

## Protein of unknown function DUF3715
Genes: TASOR, TASOR2

## Thromboxane receptor
Genes: TBXA2R

## Glutaminase
Genes: GLS, GLS2

## Methylpurine-DNA glycosylase (MPG)
Genes: MPG

## Neurokinin NK3 receptor
Genes: TACR3

